Gene list: protein transporter activity (GO:0008565)
Species: Caenorhabditis elegans
Database: WormEnrichr library Coexpression Predicted GO Molecular Function 2018
Set type: genes predicted for the term from their co-expression with genes already linked to it

Genes (165):
pbs-7 cec-10 ythc-2 rga-3 T05H10.1 aos-1 C01G5.5 tbp-1 tsen-54 vha-7 fem-2 rbg-3 zipt-7.1 cdc-7 such-1 eri-1 spd-2 pas-2 tbcd-1 rpt-2 daz-1 wago-1 F52B5.2 zipt-11 sqv-7
sart-3 npp-10 him-3 eif-2A cgh-1 natc-1 erl-1 glh-2 app-1 ani-2 ufd-3 prg-1 mrp-7 inx-22 glp-1 aka-1 acl-11 msh-6 dna-2 pfn-1 sup-17 drp-1 cdc-48.1 algn-9 orc-1
usp28 gld-3 ima-1 nse-1 tbc-2 mct-5 C47E12.2 msh-2 nish-1 wdr-4 air-1 abi-1 metl-1 pbs-3 rme-2 clk-2 zipt-1 act-2 ari-1.4 pie-1 pos-1 wee-1.3 pas-1 snpc-1.2 npp-9
rcor-1 inx-14 mex-5 ZK973.1 F44B9.8 daf-18 npp-14 C27D9.1 mes-1 dscc-1 pak-2 bath-42 pash-1 atx-3 rad-51 samp-1 ima-2 puf-7 K12D12.5 mex-6 ced-3 pbs-4 zyg-11 vps-26 edc-3
cyb-2.2 chs-1 gtf-2H3 cpna-3 rnp-8 mex-1 cas-2 dhhc-6 cdc-25.1 pbs-2 dut-1 bath-41 ooc-3 rtel-1 ccnk-1 usp-46 tdc-1 sep-1 marc-3 dhhc-3 cyb-2.1 hpr-17 gla-3 oma-2 uba-1
dro-1 mogs-1 T12C9.7 rpb-3 ehbp-1 puf-3 mre-11 fsn-1 exo-1 C17G10.1 rpn-2 spn-4 cye-1 pgs-1 puf-8 hop-1 pold-1 klp-19 xpf-1 exo-3 pgap-1 puf-6 zyg-9 rpt-5 gtbp-1
ZK524.4 rpn-1 cpb-3 mrp-4 perm-1 tdpt-1 asb-1 dvc-1 hira-1 mut-7 pigv-1 plk-1 gld-1 rpt-1 B0207.6
